GO term: trachea gland development
Species: Mus musculus
Database: Gene Ontology annotations
Description: The progression of a trachea gland over time, from its formation to the mature structure. Trachea glands are found under the mucus of the trachea and secrete mucus, and agents that help protect the lung from injury and infection.
Identifier: GO:0061153
Parent terms: is a gland development; part of trachea submucosa development
Aspect: biological process
Evidence codes: IMP mutant phenotype

Genes annotated directly (3):
- Eda (ectodysplasin-A): acts upstream of or within, IMP (results in development of trachea gland) PMID:15973734
- Edaradd (EDAR associated via death domain): acts upstream of or within, IMP (results in development of trachea gland) PMID:15973734
- Lef1 (lymphoid enhancer binding factor 1): acts upstream of or within, IMP PMID:10498680
